Disease: frontotemporal dementia 1
Species: Xenopus tropicalis
Database: Alliance of Genome Resources disease annotations
Description: A frontotemporal dementia that has material basis in heterozygous mutation in the MAPT gene, which encodes microtubule-associated protein tau, on chromosome 17q21.
Identifier: DOID:0051060
Synonyms: FTD1
Parent terms: is a frontotemporal dementia
Evidence codes: IEA electronic annotation

Associated genes (2):
- mapt (microtubule associated protein tau): implicated via orthology, IEA based on MAPT (Hsa)
- psen1 (presenilin 1): implicated via orthology, IEA based on PSEN1 (Hsa)
